# OSBP2

Organism: Homo sapiens
Source: miEAA, miRTarBase mature

microRNAs (8):
hsa-miR-122-5p hsa-miR-1277-5p hsa-miR-1285-5p hsa-miR-148b-3p hsa-miR-190a-3p hsa-miR-410-3p hsa-miR-4423-3p hsa-miR-5011-5p
